cortical actin cytoskeleton organization
Homo sapiens, Harmonizome dataset GO Biological Process Annotations

A process that is carried out at the cellular level which results in the assembly, arrangement of constituent parts, or disassembly of actin-based cytoskeletal structures in the cell cortex, i.e. just beneath the plasma membrane. (Gene Ontology, GO_0030866)

Link: http://amigo.geneontology.org/amigo/term/GO:0030866
Set type: biological process
Association: gene-biological process associations from curated gene annotations
Measurement: association by literature curation

Genes (19):
EHD2, EPB41, CALR, NCKAP1L, TLN1, LLGL1, CDK5, CAVIN3, DLG1, FMNL1, EPB41L3, STRIP1, RAB13, EPB41L2, EPB41L1, RHOQ, FMNL2, PLEK, ARF6
